stem cell proliferation
Homo sapiens, miEAA, miRPathDB GO Biological process mature

microRNAs (28):
hsa-let-7c-3p, hsa-miR-101-3p, hsa-miR-106a-5p, hsa-miR-107, hsa-miR-10a-3p, hsa-miR-1252-3p, hsa-miR-125a-5p, hsa-miR-125b-5p, hsa-miR-133b, hsa-miR-138-5p, hsa-miR-140-5p, hsa-miR-1471, hsa-miR-148a-3p, hsa-miR-152-3p, hsa-miR-15a-5p, hsa-miR-181a-5p, hsa-miR-182-5p, hsa-miR-185-5p, hsa-miR-186-5p, hsa-miR-200a-5p, hsa-miR-22-3p, hsa-miR-223-3p, hsa-miR-27a-3p, hsa-miR-27b-3p, hsa-miR-495-3p,
hsa-miR-624-3p, hsa-miR-9-5p, hsa-miR-96-5p
